# positive regulation of cellular response to macrophage colony-stimulating factor stimulus

Organism: Homo sapiens
Source: miEAA, miRPathDB GO Biological process mature

microRNAs (1):
hsa-miR-146a-5p
